nephron tubule morphogenesis
Rattus norvegicus, Gene Ontology annotations

The process in which the anatomical structures of a nephron tubule are generated and organized. A nephron tubule is an epithelial tube that is part of the nephron, the functional part of the kidney.

Identifier: GO:0072078
Parent terms: is a renal tubule morphogenesis; is a nephron epithelium morphogenesis; part of nephron tubule development
Child terms with annotated genes: nephron tubule formation (22); distal tubule morphogenesis (3); proximal tubule morphogenesis (2); mesonephric tubule morphogenesis (68); metanephric nephron tubule morphogenesis (8)
Aspect: biological process
Evidence codes: ISO sequence orthology

Genes annotated directly (1):
- Wnt9b (Wnt family member 9B): acts upstream of or within, ISO

Further genes annotated to more specific terms (78):
- Adamts16 (ADAM metallopeptidase with thrombospondin type 1 motif, 16)
- Agt (angiotensinogen)
- Bcl2 (BCL2, apoptosis regulator)
- Bmp2 (bone morphogenetic protein 2)
- Bmp4 (bone morphogenetic protein 4)
- Cd44 (CD44 molecule)
- Cited1 (Cbp/p300 interacting transactivator with ED-rich tail 1)
- Commd5 (COMM domain containing 5)
- Ctnnb1 (catenin beta 1)
- Ctnnbip1 (catenin, beta-interacting protein 1)
- Ctns (cystinosin, lysosomal cystine transporter)
- Dchs1 (dachsous cadherin-related 1)
- Dchs2 (dachsous cadherin-related 2)
- Dlg1 (discs large MAGUK scaffold protein 1)
- Dspp (dentin sialophosphoprotein)
- Eya1 (EYA transcriptional coactivator and phosphatase 1)
- Fat4 (FAT atypical cadherin 4)
- Fgf1 (fibroblast growth factor 1)
- Fgf2 (fibroblast growth factor 2)
- Fgf8 (fibroblast growth factor 8)
- Fmn1 (formin 1)
- Foxd1 (forkhead box D1)
- Gata3 (GATA binding protein 3)
- Gdnf (glial cell derived neurotrophic factor)
- Gli3 (GLI family zinc finger 3)
- Gpc3 (glypican 3)
- Greb1l (GREB1 like retinoic acid receptor coactivator)
- Grem1 (gremlin 1, DAN family BMP antagonist)
- Gzf1 (GDNF-inducible zinc finger protein 1)
- Hes1 (hes family bHLH transcription factor 1)
- Hes5 (hes family bHLH transcription factor 5)
- Hey1 (hes-related family bHLH transcription factor with YRPW motif 1)
- Hnf1b (HNF1 homeobox B)
- Hoxa11 (homeobox A11)
- Hoxd11 (homeobox D11)
- Hs2st1 (heparan sulfate 2-O-sulfotransferase 1)
- Hs3st3a1 (heparan sulfate-glucosamine 3-sulfotransferase 3A1)
- Hs3st3b1 (heparan sulfate-glucosamine 3-sulfotransferase 3B1)
- Ilk (integrin-linked kinase)
- Irx1 (iroquois homeobox 1)
- Irx2 (iroquois homeobox 2)
- Irx3 (iroquois homeobox 3)
- Kif26b (kinesin family member 26B)
- Klhl3 (kelch-like family member 3)
- Lama5 (laminin subunit alpha 5)
- Lgr4 (leucine-rich repeat-containing G protein-coupled receptor 4)
- Lhx1 (LIM homeobox 1)
- Lzts2 (leucine zipper tumor suppressor 2)
- Mir216a (microRNA 216a)
- Mir216b (microRNA 216b)
- Mir217 (microRNA 217)
- Myc (MYC proto-oncogene, bHLH transcription factor)
- Nog (noggin)
- Npnt (nephronectin)
- Osr1 (odd-skipped related transcription factor 1)
- Pax2 (paired box 2)
- Pax8 (paired box 8)
- Pbx1 (PBX homeobox 1)
- Pgf (placental growth factor)
- Pkd1 (polycystin 1, transient receptor potential channel interacting)
- Pspn (persephin)
- Ptch1 (patched 1)
- Sall1 (spalt-like transcription factor 1)
- Shh (sonic hedgehog signaling molecule)
- Six1 (SIX homeobox 1)
- Smad4 (SMAD family member 4)
- Sox8 (SRY-box transcription factor 8)
- Sox9 (SRY-box transcription factor 9)
- Tacstd2 (tumor-associated calcium signal transducer 2)
- Tcf21 (transcription factor 21)
- Timeless (timeless circadian regulator)
- Tmem59l (transmembrane protein 59-like)
- Wnk4 (WNK lysine deficient protein kinase 4)
- Wnt1 (Wnt family member 1)
- Wnt11 (Wnt family member 11)
- Wnt4 (Wnt family member 4)
- Wnt6 (Wnt family member 6)
- Wt1 (WT1 transcription factor)
